Satb1 (special AT-rich sequence binding protein 1) (part 2 of 4)
Mus musculus, TFLink, small- and large-scale evidence

Targets, continued:
Efna2, Efna4, Efnb1, Efnb2, Efr3a, Efr3b, Eftud2, Egf, Egfl6, Egln1, Egln2, Egln3, Egr1, Egr2, Egr3, Ehbp1, Ehbp1l1, Ehd1, Ehd3, Ehd4, Ehf, Ehhadh, Ehmt1, Ehmt2, Ei24,
Eid2b, Eif1, Eif1a, Eif1ad, Eif1ax, Eif1b, Eif2a, Eif2ak1, Eif2ak2, Eif2ak3, Eif2ak4, Eif2b1, Eif2b2, Eif2b3, Eif2b4, Eif2b5, Eif2d, Eif2s1, Eif2s2, Eif2s3x, Eif2s3y, Eif3a, Eif3b, Eif3c, Eif3d,
Eif3e, Eif3f, Eif3g, Eif3h, Eif3i, Eif3j1, Eif3k, Eif3l, Eif3m, Eif4a1, Eif4a2, Eif4a3, Eif4b, Eif4e, Eif4e2, Eif4e3, Eif4ebp1, Eif4ebp2, Eif4enif1, Eif4g1, Eif4g2, Eif4g3, Eif4h, Eif5, Eif5a,
Eif5a2, Eif5b, Eif6, Eipr1, Elac1, Elac2, Elapor1, Elavl1, Elavl4, Elf1, Elf2, Elf3, Elf4, Elfn2, Elk1, Elk3, Elk4, Ell, Ell2, Elmo1, Elmo2, Elmo3, Elmod2, Elmod3, Eloa,
Elob, Eloc, Elof1, Elovl1, Elovl2, Elovl4, Elovl5, Elovl6, Elovl7, Elp1, Elp2, Elp3, Elp4, Elp5, Elp6, Emb, Emc1, Emc10, Emc2, Emc3, Emc4, Emc6, Emc7, Emc8, Emc9,
Emd, Eme1, Eme2, Emg1, Emid1, Emilin1, Eml1, Eml2, Eml3, Eml4, Eml5, Emp1, Emp3, Emsy, Enah, Enc1, Endod1, Endog, Endou, Endov, Eng, Engase, Enho, Enkd1, Enkur,
Eno1, Eno2, Eno3, Eno4, Enoph1, Enox2, Enpp1, Enpp2, Enpp4, Enpp5, Ensa, Enthd1, Entpd1, Entpd5, Entpd6, Entpd7, Entr1, Entrep3, Eny2, Eogt, Eomes, Ep300, Ep400, Epas1, Epb41,
Epb41l1, Epb41l2, Epb41l4a, Epb41l4b, Epb41l5, Epc1, Epc2, Epcam, Epg5, Epha1, Epha2, Ephb2, Ephb3, Ephb6, Ephx1, Ephx3, Ephx4, Epm2a, Epm2aip1, Epn1, Epn2, Epo, Eprs1, Eps15, Eps15l1,
Eps8l2, Epsti1, Eral1, Erap1, Erbb3, Erbb4, Erbin, Erc1, Ercc1, Ercc2, Ercc3, Ercc4, Ercc5, Ercc6, Ercc6l, Ercc6l2, Ercc8, Erfe, Erg, Erg28, Ergic1, Ergic2, Ergic3, Erh, Eri1,
Eri2, Eri3, Erich1, Erich3, Erlec1, Erlin1, Erlin2, Erln, Ermard, Ermardl1, Ermardl2, Ermp1, Ern1, Ero1a, Ero1b, Erp29, Erp44, Errfi1, Esco1, Esco2, Esd, Esf1, Esm1, Espl1, Espn,
Esr1, Esr2, Esrp2, Esrra, Esrrg, Ess2, Esyt1, Esyt2, Etaa1, Etf1, Etfa, Etfb, Etfbkmt, Etfdh, Etfrf1, Etnk1, Ets1, Ets2, Etv1, Etv3, Etv4, Etv5, Etv6, Eva1b, Evi2a,
Evi2b, Evi5, Evi5l, Evl, Evpl, Evx1, Ewsr1, Exd1, Exd2, Exo1, Exo5, Exoc1, Exoc2, Exoc3, Exoc3l, Exoc4, Exoc5, Exoc6, Exoc6b, Exoc7, Exoc8, Exog, Exosc1, Exosc10, Exosc2,
Exosc3, Exosc4, Exosc5, Exosc7, Exosc8, Exosc9, Ext1, Ext2, Extl2, Extl3, Eya1, Eya2, Eya3, Ezh1, Ezh2, Ezr, F13a1, F13b, F2r, F2rl3, F3, F8, F830016B08Rik, F8a, Fa2h,
Faah, Faap100, Faap20, Faap24, Fabp5, Fadd, Fads1, Fads2, Faf1, Faf2, Fahd1, Fahd2a, Faim, Fam107b, Fam110a, Fam110b, Fam110d, Fam111a, Fam114a1, Fam114a2, Fam117a, Fam117b, Fam120a, Fam120b, Fam120c,
Fam124b, Fam131a, Fam131b, Fam133b, Fam13a, Fam13b, Fam149b, Fam151a, Fam151b, Fam161a, Fam161b, Fam162a, Fam163b, Fam167a, Fam167b, Fam168a, Fam168b, Fam169b, Fam171a1, Fam171a2, Fam171b, Fam174a, Fam174c, Fam185a, Fam193a,
Fam193b, Fam199x, Fam204a, Fam20b, Fam216a, Fam219a, Fam219b, Fam220a, Fam221a, Fam221b, Fam222a, Fam222b, Fam227a, Fam227b, Fam229b, Fam234a, Fam234b, Fam241a, Fam241b, Fam32a, Fam3a, Fam3c, Fam43a, Fam50a, Fam53a,
Fam53b, Fam53c, Fam72a, Fam76a, Fam76b, Fam78a, Fam78b, Fam89b, Fam8a1, Fam90a1b, Fam91a1, Fam98a, Fam98b, Fam98c, Fan1, Fanca, Fancb, Fancc, Fancd2, Fance, Fancf, Fancg, Fanci, Fancl, Fancm,
Fank1, Far1, Farp2, Fars2, Farsa, Farsb, Fas, Fasl, Fasn, Fastk, Fastkd1, Fastkd2, Fastkd3, Fastkd5, Fau, Faxc, Fbf1, Fbh1, Fbl, Fbln1, Fbln2, Fbp1, Fbp2, Fbrsl1, Fbxl12,
Fbxl13, Fbxl14, Fbxl16, Fbxl17, Fbxl18, Fbxl19, Fbxl21, Fbxl3, Fbxl4, Fbxl5, Fbxl6, Fbxl8, Fbxl9, Fbxo10, Fbxo11, Fbxo17, Fbxo2, Fbxo21, Fbxo22, Fbxo24, Fbxo25, Fbxo27, Fbxo28, Fbxo3, Fbxo30,
Fbxo31, Fbxo32, Fbxo33, Fbxo34, Fbxo36, Fbxo38, Fbxo4, Fbxo42, Fbxo43, Fbxo44, Fbxo45, Fbxo46, Fbxo47, Fbxo48, Fbxo5, Fbxo6, Fbxo7, Fbxo8, Fbxo9, Fbxw10, Fbxw11, Fbxw17, Fbxw2, Fbxw4, Fbxw5,
Fbxw7, Fbxw8, Fbxw9, Fcer1g, Fcf1, Fcgbp, Fcgr1, Fcgr2b, Fcgr3, Fcgr4, Fcho1, Fcho2, Fchsd1, Fchsd2, Fcor, Fcrl1, Fcrl5, Fcsk, Fdft1, Fdps, Fdx1, Fdx2, Fdxacb1, Fdxr, Fech,
Fem1a, Fem1b, Fem1c, Fen1, Fermt3, Ferry3, Fes, Fez2, Ffar2, Fgd1, Fgd2, Fgd3, Fgd4, Fgd5, Fgd6, Fgf11, Fgf13, Fgf18, Fgf2, Fgf20, Fgf9, Fgfbp3, Fgfr1, Fgfr1op2, Fgfr2,
Fgfrl1, Fggy, Fgr, Fh1, Fhip1b, Fhip2a, Fhip2b, Fhit, Fhl3, Fhl4, Fhod1, Fibcd1, Fibp, Ficd, Fig4, Fignl1, Filip1, Filip1l, Fimp1, Fip1l1, Fis1, Fitm2, Fiz1, Fkbp10, Fkbp14,
Fkbp15, Fkbp1a, Fkbp3, Fkbp4, Fkbp5, Fkbp7, Fkbp8, Fkbpl, Fktn, Flacc1, Flad1, Flcn, Fli1, Flii, Flna, Flnb, Flot1, Flt3, Flt3l, Flt4, Flvcr1, Flywch1, Flywch2, Fmc1, Fmnl1,
Fmnl2, Fmnl3, Fmo5, Fmr1, Fn3k, Fnbp1, Fnbp1l, Fnbp4, Fndc1, Fndc10, Fndc11, Fndc3a, Fndc3b, Fndc4, Fndc8, Fnip1, Fnip2, Fnta, Fntb, Focad, Fos, Fosb, Fosl1, Fosl2, Foxa3,
Foxc2, Foxd2, Foxe1, Foxj1, Foxj2, Foxj3, Foxk1, Foxk2, Foxm1, Foxn2, Foxn3, Foxo1, Foxo3, Foxo4, Foxo6, Foxp1, Foxp4, Foxred1, Foxred2, Fpgs, Fpgt, Fpr-rs4, Fra10ac1, Frat1, Frat2,
Frg1, Frg2f1, Frmd4a, Frmd4b, Frmd5, Frmd6, Frmd8, Frrs1, Frs2, Frs3, Fry, Fryl, Fscn2, Fscn3, Fsip1, Fst, Fstl1, Fstl3, Fth1, Ftl1, Fto, Ftsj1, Ftsj3, Fubp1, Fubp3,
Fuca1, Fuca2, Fundc1, Fundc2, Furin, Fus, Fut10, Fut2b, Fut4, Fut7, Fut8, Fuz, Fv1, Fxn, Fxr1, Fxr2, Fxyd4, Fxyd5, Fyb1, Fyco1, Fyn, Fyttd1, Fzd10, Fzd4, Fzd5,
Fzd7, Fzd9, Fzr1, G0s2, G2e3, G3bp1, G3bp2, G430095P16Rik, G6pc3, G6pdx, Gaa, Gab1, Gab2, Gab3, Gabarap, Gabarapl2, Gabbr1, Gabpa, Gabpb1, Gabpb2, Gabrr2, Gadd45a, Gadd45b, Gadd45g, Gak,
Galc, Gale, Galk1, Galk2, Galns, Galnt1, Galnt10, Galnt11, Galnt12, Galnt2, Galnt4, Galnt6, Galnt7, Galr3, Galt, Gamt, Gan, Ganab, Ganc, Gap43, Gapdh, Gapt, Gapvd1, Gar1, Garin1a,
Garin1b, Garin3, Garin5a, Garnl3, Garre1, Gars1, Gart, Gas2, Gas2l3, Gata1, Gata3, Gata3os, Gata3un, Gata4, Gata6, Gatad1, Gatad2a, Gatad2b, Gatb, Gatc, Gatd1, Gatd3a, Gatm, Gba1, Gba2,
Gbe1, Gbf1, Gbp10, Gbp11, Gbp2, Gbp4, Gbp5, Gbp6, Gbp7, Gbp8, Gbp9, Gca, Gcat, Gcc1, Gcc2, Gcdh, Gcfc2, Gch1, Gclc, Gclm, Gcn1, Gcnt4, Gcsh, Gdap2, Gde1,
Gdf11, Gdf5, Gdf9, Gdi1, Gdi2, Gdpd1, Gdpd5, Gdpgp1, Gem, Gemin2, Gemin4, Gemin5, Gemin6, Gemin7, Gemin8, Gen1, Get1, Get3, Get4, Gfer, Gfi1b, Gfm1, Gfm2, Gfod1, Gfod2,
Gfpt1, Gfra1, Gfus, Gga1, Gga2, Gga3, Ggact, Ggct, Ggcx, Ggh, Ggnbp1, Ggnbp2, Ggps1, Ggt1, Ggt7, Ggta1, Ghdc, Ghitm, Ghr, Ghrh, Gid4, Gid8, Gigyf2, Gimap1, Gimap4,
Gimap5, Gimap6, Gimap7, Gimap8, Gimap9, Gin1, Ginm1, Gins1, Gins2, Gins3, Gins4, Gipc1, Gipc2, Git1, Git2, Gja1, Gja3, Gja5, Gjc1, Gk, Gk5, Gkap1, Gla, Glb1, Glb1l,
Glcci1, Glce, Gle1, Glg1, Glipr1, Glipr2, Glis2, Glmn, Glmp, Glo1, Glod4, Glrb, Glrx, Glrx2, Glrx3, Glrx5, Gls, Gls2, Glt28d2, Glt6d2, Glt8d1, Glt8d2, Gltp, Glud1, Glul,
Glyat, Glyr1, Gm10190, Gm10267, Gm10306, Gm10382, Gm10384, Gm10392, Gm10428, Gm10521, Gm10549, Gm10642, Gm10643, Gm10644, Gm10699, Gm10715, Gm10717, Gm10719, Gm10720, Gm10722, Gm10762, Gm10778, Gm10840, Gm10941, Gm10961,
Gm10964, Gm11042, Gm11077, Gm11168, Gm11175, Gm11541, Gm12185, Gm12258, Gm13547, Gm14399, Gm14403, Gm14548, Gm15446, Gm16181, Gm16253, Gm17324, Gm17349, Gm19426, Gm19684, Gm20390, Gm20403, Gm20422, Gm20431, Gm20449, Gm20458,
Gm20479, Gm20489, Gm20503, Gm20517, Gm20518, Gm20521, Gm20661, Gm20695, Gm20696, Gm20708, Gm20715, Gm21969, Gm21974, Gm21976, Gm21981, Gm21985, Gm21992, Gm26620, Gm26920, Gm26938, Gm26965, Gm27021, Gm27029, Gm28036, Gm28041,
Gm28042, Gm28043, Gm28044, Gm28047, Gm28051, Gm28053, Gm28305, Gm28308, Gm28539, Gm28557, Gm28778, Gm29094, Gm29394, Gm29427, Gm29609, Gm2a, Gm3086, Gm3336, Gm3604, Gm3625, Gm37240, Gm37988, Gm42688, Gm42791, Gm42878,
Gm42957, Gm43302, Gm43552, Gm43720, Gm43738, Gm44503, Gm4707, Gm4841, Gm49342, Gm49486, Gm5111, Gm5113, Gm5134, Gm5148, Gm5150, Gm525, Gm527, Gm5431, Gm5444, Gm5447, Gm5464, Gm5468, Gm5475, Gm5617, Gm57858,
Gm6034, Gm6658, Gm6899, Gm7008, Gm7276, Gm8113, Gm826, Gm8369, Gm973, Gm9776, Gm9821, Gm9837, Gm9903, Gm9936, Gm9949, Gm9958, Gm9978, Gmcl1, Gmds, Gmeb1, Gmeb2, Gmfb, Gmfg, Gmip, Gmnc,
Gmnn, Gmppa, Gmppb, Gmpr, Gmpr2, Gmps, Gna11, Gna13, Gna14, Gna15, Gnai2, Gnai3, Gnaq, Gnas, Gnat1, Gnaz, Gnb1, Gnb1l, Gnb2, Gnb4, Gne, Gng10, Gng12, Gng2, Gng5,
Gng7, Gngt2, Gnl1, Gnl2, Gnl3, Gnl3l, Gnpat, Gnpda1, Gnpda2, Gnpnat1, Gnptab, Gnptg, Gns, Golga1, Golga2, Golga3, Golga4, Golga5, Golga7, Golgb1, Golim4, Golm1, Golm2, Golph3, Golph3l,
Golt1b, Gon4l, Gon7, Gopc, Gorab, Gorasp1, Gorasp2, Gosr1, Gosr2, Got1, Got2, Gpaa1, Gpalpp1, Gpam, Gpank1, Gpat3, Gpat4, Gpatch1, Gpatch11, Gpatch2, Gpatch2l, Gpatch3, Gpatch4, Gpatch8, Gpbar1,
Gpbp1, Gpbp1l1, Gpc1, Gpc2, Gpc5, Gpcpd1, Gpd1l, Gpd2, Gphn, Gphr, Gpi1, Gpkow, Gpn1, Gpn2, Gpn3, Gpnmb, Gpr107, Gpr108, Gpr132, Gpr135, Gpr137, Gpr137c, Gpr141, Gpr146, Gpr15,
Gpr155, Gpr157, Gpr160, Gpr162, Gpr171, Gpr174, Gpr176, Gpr18, Gpr180, Gpr183, Gpr19, Gpr3, Gpr34, Gpr55, Gpr65, Gpr68, Gpr83, Gpr84, Gpr85, Gprasp1, Gprasp2, Gprasp3, Gprc5a, Gprc5b, Gprin3,
Gps1, Gps2, Gpsm1, Gpsm2, Gpsm3, Gpt2, Gpx1, Gpx4, Gpx8, Gramd1a, Gramd1b, Gramd1c, Gramd2a, Gramd2b, Gramd4, Grap, Grb10, Grb2, Grcc10, Greb1, Greb1l, Grep1, Grhl1, Grhl2, Grhl3,
Grhpr, Gria2, Gria3, Grin1, Grina, Gripap1, Grk2, Grk4, Grk5, Grk6, Grm4, Grm6, Grm8, Grn, Grpel1, Grpel2, Grpr, Grsf1, Grtp1, Grwd1, Gsap, Gsdmd, Gsdme, Gse1, Gsk3a,
Gsk3b, Gskip, Gsn, Gspt1, Gsr, Gss, Gsta4, Gstcd, Gstm1, Gstm4, Gstm7, Gsto1, Gsto2, Gstp1, Gstp2, Gstp3, Gstt2, Gstz1, Gtf2a1, Gtf2a2, Gtf2b, Gtf2e1, Gtf2e2, Gtf2f1, Gtf2f2,
Gtf2h1, Gtf2h2, Gtf2h3, Gtf2h4, Gtf2h5, Gtf2i, Gtf2ird1, Gtf2ird2, Gtf3a, Gtf3c1, Gtf3c2, Gtf3c3, Gtf3c4, Gtf3c5, Gtf3c6, Gtpbp1, Gtpbp10, Gtpbp2, Gtpbp3, Gtpbp4, Gtpbp6, Gtpbp8, Gtse1, Gtsf2, Gucd1,
Gucy1b2, Guf1, Guk1, Gusb, Gxylt1, Gyg1, Gypa, Gypc, Gys1, Gzf1, Gzma, H13, H1f1, H1f2, H1f3, H1f4, H1f5, H2-D1, H2-DMb2, H2-Eb1, H2-Eb2, H2-K1, H2-M3, H2-Ob, H2-Q1,
H2-Q2, H2-Q4, H2-T10, H2-T22, H2-T23, H2-T24, H2ac10, H2ac11, H2ac12, H2ac13, H2ac15, H2ac18, H2ac20, H2ac21, H2ac22, H2ac23, H2ac25, H2ac4, H2ac6, H2ac7, H2ac8, H2aj, H2ax, H2az1, H2az2,
H2bc12, H2bc14, H2bc18, H2bc21, H2bc22, H2bc27, H2bc3, H2bc4, H2bc7, H2bc9, H2bw2, H3-3a, H3c1, H3c2, H4c1, H60b, H6pd, Habp4, Hacd1, Hacd2, Hacd3, Hacd4, Hace1, Hacl1, Hacl2,
Hadh, Hadha, Hadhb, Hagh, Haghl, Hal, Hap1, Hapln2, Harbi1, Hars1, Hars2, Has2, Has3, Haspin, Hat1, Haus1, Haus2, Haus3, Haus4, Haus5, Haus6, Haus7, Haus8, Havcr2, Hax1,
Hbp1, Hbq1a, Hbs1l, Hc, Hccs, Hcfc1, Hcfc2, Hcls1, Hcn3, Hcst, Hdac1, Hdac10, Hdac4, Hdac5, Hdac6, Hdac7, Hdac8, Hdc, Hddc2, Hddc3, Hdgf, Hdgfl2, Hdgfl3, Hdhd2, Hdhd3,
Hdhd5, Hdlbp, Heatr1, Heatr3, Heatr4, Heatr5a, Heatr5b, Heatr6, Hebp1, Hebp2, Heca, Hectd1, Hectd2, Hectd3, Hectd4, Hecw2, Heg1, Helb, Hells, Helq, Helz, Hemgn, Hemk1, Hemk2, Henmt1,
Hepacam2, Herc1, Herc2, Herc3, Herc4, Herc6, Herpud1, Herpud2, Hes1, Hes2, Hes5, Hes6, Hexa, Hexb, Hexd, Hexim1, Hexim2, Hey2, Heyl, Hfe, Hfm1, Hgfac, Hgh1, Hgs, Hhat,
Hhex, Hibadh, Hibch, Hic1, Hic2, Hid1, Hif1a, Hif1an, Hif3a, Higd1a, Higd2a, Hikeshi, Hilpda, Hinfp, Hint1, Hint2, Hint3, Hip1, Hipk1, Hipk2, Hipk3, Hipk4, Hira, Hirip3, Hist1h2ap,
Hivep1, Hivep2, Hivep3, Hjurp, Hk1, Hk2, Hlcs, Hlf, Hltf, Hlx, Hmbox1, Hmces, Hmcn1, Hmg20a, Hmg20b, Hmga1, Hmgb1, Hmgb2, Hmgcl, Hmgcr, Hmgcs1, Hmgcs2, Hmgn1, Hmgn2, Hmgn3,
Hmgn5, Hmgxb3, Hmgxb4, Hmox1, Hmox2, Hmx2, Hmx3, Hnrnpa0, Hnrnpa1, Hnrnpa2b1, Hnrnpa3, Hnrnpab, Hnrnpc, Hnrnpd, Hnrnpdl, Hnrnpf, Hnrnph1, Hnrnph2, Hnrnph3, Hnrnpk, Hnrnpl, Hnrnpll, Hnrnpm, Hnrnpr, Hnrnpu,
Hnrnpul1, Hnrnpul2, Hoga1, Homer1, Homer3, Homez, Hook1, Hook2, Hook3, Hopx, Hoxa1, Hoxa3, Hoxa4, Hoxa6, Hoxa7, Hoxa9, Hoxb5, Hp1bp3, Hpca, Hpcal1, Hpcal4, Hpdl, Hpf1, Hpgds, Hpn,
Hprt1, Hps1, Hps3, Hps4, Hps5, Hps6, Hpse, Hras, Hrh1, Hrh3, Hrk, Hrob, Hs1bp3, Hs2st1, Hs3st3b1, Hs6st1, Hsbp1, Hscb, Hsd11b1, Hsd11b2, Hsd17b10, Hsd17b11, Hsd17b12, Hsd17b14, Hsd17b4,
Hsd17b7, Hsd17b8, Hsd3b7, Hsdl1, Hsdl2, Hsf1, Hsf2, Hsf2bp, Hsh2d, Hsp90aa1, Hsp90ab1, Hsp90b1, Hspa12b, Hspa13, Hspa14, Hspa1b, Hspa2, Hspa4, Hspa4l, Hspa5, Hspa8, Hspa9, Hspb6, Hspb9, Hspbap1,
Hspbp1, Hspd1, Hspe1, Hsph1, Htatip2, Htatsf1, Htr1a, Htr1b, Htr2b, Htra2, Hus1, Huwe1, Hvcn1, Hyal1, Hyal2, Hyal3, Hycc1, Hycc2, Hydin, Hyi, Hyls1, Hyou1, Hypk, Iah1, Iars1,
Iba57, Ibtk, Ica1l, Icam1, Icam2, Icam5, Ice1, Ice2, Icmt, Icos, Id1, Id2, Id3, Idh1, Idh2, Idh3a, Idh3b, Idh3g, Idi1, Idnk, Ido2, Ids, Idua, Ier2, Ier3,
Ier3ip1, Ier5, Iffo1, Iffo2, Ifi203, Ifi204, Ifi206, Ifi207, Ifi208, Ifi209, Ifi213, Ifi27, Ifi27l2a, Ifi35, Ifi47, Ifih1, Ifit1, Ifit1bl1, Ifit1bl2, Ifit2, Ifit3, Ifit3b, Ifitm10, Ifitm2, Ifitm3,
Ifna13, Ifna4, Ifnar1, Ifnar2, Ifnb1, Ifng, Ifngr1, Ifngr2, Ifrd1, Ifrd2, Ift122, Ift140, Ift172, Ift20, Ift25, Ift27, Ift38, Ift46, Ift52, Ift54, Ift56, Ift57, Ift70a1, Ift70a2, Ift70b,
Ift74, Ift80, Ift81, Ift88, Iftap, Igbp1, Igf1r, Igf2bp2, Igf2bp3, Igf2r, Igfbp4, Igfn1, Ighj1, Ighj2, Ighmbp2, Ighv1-11, Ighv1-42, Ighv1-52, Ighv1-61, Ighv1-67, Ighv1-82, Iglc3, Iglj3p, Igsf3, Igsf6,
Igsf8, Igsf9, Igtp, Iigp1, Ik, Ikbip, Ikbkb, Ikbke, Ikbkg, Ikzf2, Ikzf3, Ikzf4, Ikzf5, Il10, Il10ra, Il10rb, Il12rb1, Il12rb2, Il13, Il15ra, Il16, Il17ra, Il17rb, Il17rd, Il17re,
Il18r1, Il18rap, Il19, Il1b, Il1r2, Il1rap, Il1rl2, Il2, Il20ra, Il20rb, Il21r, Il27ra, Il2ra, Il2rb, Il2rg, Il34, Il3ra, Il4, Il4i1, Il4ra, Il5, Il5ra, Il6ra, Il6st, Il7r,
Il9r, Ildr1, Ilf2, Ilf3, Ilk, Ilkap, Ilrun, Immp1l, Immp2l, Immt, Imp3, Imp4, Impa1, Impa2, Impact, Impdh1, Impdh2, Inafm1, Inafm2, Inava, Inca1, Incenp, Inf2, Ing1, Ing2,
Ing3, Ing4, Ing5, Inhca, Inip, Inka1, Inka2, Ino80, Ino80b, Ino80c, Ino80d, Ino80e, Inpp1, Inpp4a, Inpp4b, Inpp5a, Inpp5b, Inpp5d, Inpp5e, Inpp5f, Inpp5k, Inppl1, Insig1, Insig2, Insl5,
Insl6, Insm2, Insr, Insyn1, Ints1, Ints10, Ints11, Ints12, Ints13, Ints14, Ints2, Ints3, Ints4, Ints5, Ints6, Ints6l, Ints7, Ints8, Ints9, Intu, Invs, Ip6k1, Ip6k2, Ipcef1, Ipmk,
Ipo11, Ipo13, Ipo4, Ipo5, Ipo7, Ipo8, Ipo9, Ipp, Ippk, Iqank1, Iqcb1, Iqcc, Iqce, Iqcg, Iqch, Iqck, Iqgap1, Iqgap2, Iqgap3, Iqsec1, Irag1, Irag2, Irak1, Irak1bp1, Irak2,
Irak3, Irak4, Ireb2, Irf1, Irf2, Irf2bp1, Irf2bp2, Irf2bpl, Irf3, Irf4, Irf5, Irf6, Irf7, Irf8, Irf9, Irgm1, Irgm2, Irgq, Irs1, Irs2, Isca1, Isca2, Iscu, Isg15, Isg20,
Isg20l2, Isl2, Islr2, Isoc1, Isoc2a, Ist1, Isy1, Isyna1, Itch, Itfg1, Itfg2, Itga10, Itga2b, Itga3, Itga4, Itga6, Itga8, Itga9, Itgad, Itgal, Itgam, Itgav, Itgb1, Itgb1bp1, Itgb2,
Itgb3, Itgb3bp, Itgb4, Itgb5, Itgb6, Itgb7, Itih1, Itih5, Itk, Itm2a, Itm2b, Itm2c, Itpa, Itpk1, Itpka, Itpkb, Itpkc, Itpr1, Itpr2, Itpr3, Itprid2, Itprip, Itpripl1, Itsn1, Itsn2,
Ivd, Ivns1abp, Iws1, Izumo1r, Izumo4, Jade1, Jade2, Jade3, Jag2, Jagn1, Jak1, Jak2, Jak3, Jakmip1, Jaml, Jarid2, Jazf1, Jchain, Jdp2, Jkamp, Jmjd1c, Jmjd4, Jmjd6, Jmjd7, Jmjd8,
Jmy, Josd1, Josd2, Jpt1, Jpt2, Jrk, Jrkl, Jtb, Jun, Junb, Jup, Kalrn, Kank2, Kansl1, Kansl1l, Kansl2, Kansl3, Kantr, Kars1, Kat14, Kat2b, Kat5, Kat6a, Kat6b, Kat7,
Kat8, Katna1, Katnal1, Katnal2, Katnb1, Katnbl1, Katnip, Kazald1, Kbtbd11, Kbtbd12, Kbtbd2, Kbtbd3, Kbtbd4, Kbtbd6, Kbtbd7, Kbtbd8, Kcmf1, Kcna2, Kcna3, Kcna7, Kcnab1, Kcnab2, Kcnab3, Kcnc1, Kcne3,
Kcng3, Kcnh2, Kcnh4, Kcnh8, Kcnip2, Kcnj2, Kcnj8, Kcnk5, Kcnma1, Kcnmb2, Kcnmb4, Kcnn1, Kcnn4, Kcnq5, Kcns2, Kcnu1, Kctd1, Kctd10, Kctd11, Kctd12, Kctd12b, Kctd13, Kctd14, Kctd15, Kctd18,
Kctd2, Kctd20, Kctd21, Kctd3, Kctd5, Kctd6, Kctd7, Kctd9, Kdelr1, Kdelr2, Kdelr3, Kdg4, Kdm1a, Kdm1b, Kdm2b, Kdm3a, Kdm3b, Kdm4a, Kdm4b, Kdm4c, Kdm4d, Kdm5a, Kdm5b, Kdm5c, Kdm5d,
Kdm6a, Kdm6b, Kdm7a, Kdm8, Kdsr, Keap1, Khdc4, Khdrbs1, Khk, Khnyn, Khsrp, Kiaa0100, Kiaa0895, Kidins220, Kif11, Kif13a, Kif14, Kif15, Kif16b, Kif17, Kif18a, Kif18b, Kif1b, Kif1c, Kif20a,
Kif20b, Kif22, Kif23, Kif24, Kif26b, Kif2a, Kif2c, Kif3a, Kif3b, Kif4, Kif5b, Kif5c, Kif7, Kif9, Kifap3, Kifbp, Kifc1, Kifc2, Kifc3, Kifc5b, Kin, Kiss1r, Kit, Kiz, Klc1,
Klc2, Klc3, Klc4, Klf10, Klf11, Klf13, Klf16, Klf2, Klf3, Klf4, Klf5, Klf7, Klf8, Klf9, Klhdc1, Klhdc10, Klhdc2, Klhdc3, Klhdc4, Klhdc8b, Klhdc9, Klhl10, Klhl11, Klhl12, Klhl15,
Klhl17, Klhl18, Klhl2, Klhl20, Klhl21, Klhl22, Klhl24, Klhl25, Klhl26, Klhl28, Klhl35, Klhl36, Klhl4, Klhl42, Klhl6, Klhl8, Klhl9, Klk1b16, Klra1, Klra10, Klra3, Klrd1, Kmo, Kmt2a, Kmt2b,
Kmt2d, Kmt2e, Kmt5a, Kmt5b, Kmt5c, Knl1, Knop1, Knstrn, Kntc1, Kpna1, Kpna2, Kpna3, Kpna4, Kpna6, Kpna7, Kpnb1, Kptn, Krabd3, Kras, Krcc1, Kremen1, Kri1, Krit1, Krr1, Krtap19-9b,
Krtcap2, Ksr1, Kti12, Ktn1, Kxd1, Kyat1, Kyat3, L2hgdh, L3hypdh, L3mbtl2, L3mbtl3, Lacc1, Lactb, Lactb2, Lad1, Lage3, Lair1, Lamb2, Lamb3, Lamc1, Lamp1, Lamp2, Lamtor1, Lamtor2, Lamtor3,
Lamtor4, Lamtor5, Lancl1, Lancl2, Lap3, Laptm4a, Laptm4b, Laptm5, Large1, Large2, Larp1, Larp1b, Larp4, Larp4b, Larp7, Lars1, Lars2, Las1l, Lasp1, Lat, Lat2, Lats1, Lats2, Lax1, Lbh,
Lbhd1, Lbp, Lbr, Lbx1, Lca5, Lca5l, Lck, Lclat1, Lcmt1, Lcmt2, Lcn6, Lcor, Lcorl, Lcp1, Lcp2, Ldah, Ldb1, Ldha, Ldhb, Ldhd, Ldlr, Ldlrad3, Ldlrad4, Ldlrap1, Lef1,
Lekr1, Lemd1, Lemd2, Lemd3, Leng1, Leng8, Leo1, Lep, Leprot, Leprotl1, Letm1, Letmd1, Lfng, Lgals12, Lgals3, Lgals3bp, Lgals7, Lgals8, Lgals9, Lgalsl, Lgmn, Lgr5, Lgr6, Lhfpl1, Lhfpl2,
Lhfpl3, Lhfpl5, Lhfpl7, Lhpp, Lhx2, Lhx8, Lias, Liat1, Lif, Lifr, Lig1, Lig4, Lilra6, Limch1, Limd2, Lime1, Limk1, Limk2, Lims1, Lin37, Lin52, Lin54, Lin7b, Lin7c, Lin9,
Lingo1, Lins1, Lipa, Lipe, Lipn, Lipt1, Lipt2, Litaf, Lix1, Lix1l, Llgl1, Llgl2, Llph, Lman1, Lman1l, Lman2, Lman2l, Lmbr1, Lmbr1l, Lmbrd1, Lmbrd2, Lmf1, Lmf2, Lmln, Lmna,
Lmnb1, Lmnb2, Lmo2, Lmo4, Lmo7, Lmtk2, Lmtk3, Lnpep, Lnpk, Lonp1, Lonp2, Lonrf1, Lonrf3, Loxl3, Lpar2, Lpar5, Lpar6, Lpcat1, Lpcat2, Lpcat3, Lpcat4, Lpgat1, Lpin1, Lpin2, Lpin3,
Lpl, Lpp, Lpxn, Lratd2, Lrba, Lrch1, Lrch2, Lrch3, Lrch4, Lrfn1, Lrfn4, Lrguk, Lrif1, Lrig1, Lrig2, Lrmda, Lrp10, Lrp11, Lrp12, Lrp2bp, Lrp5, Lrp6, Lrp8, Lrpap1, Lrpprc,
Lrr1, Lrrc1, Lrrc10, Lrrc14, Lrrc15, Lrrc20, Lrrc23, Lrrc24, Lrrc25, Lrrc27, Lrrc28, Lrrc3, Lrrc3c, Lrrc40, Lrrc41, Lrrc42, Lrrc45, Lrrc46, Lrrc47, Lrrc49, Lrrc51, Lrrc56, Lrrc57, Lrrc58, Lrrc59,
Lrrc61, Lrrc66, Lrrc7, Lrrc75a, Lrrc78, Lrrc8a, Lrrc8b, Lrrc8c, Lrrc8d, Lrrcc1, Lrrfip1, Lrrfip2, Lrriq3, Lrrk1, Lrrk2, Lrsam1, Lrtm2, Lrwd1, Lsamp, Lsg1, Lsm1, Lsm10, Lsm11, Lsm12, Lsm14a,
Lsm14b, Lsm2, Lsm3, Lsm4, Lsm5, Lsm6, Lsm7, Lsm8, Lsmem1, Lsp1, Lsr, Lss, Lst1, Lta4h, Ltb, Ltbp1, Ltbp2, Ltk, Ltn1, LTO1, Ltv1, Luc7l, Luc7l2, Luc7l3, Lurap1,
Luzp1, Ly6e, Ly6g5c, Ly6k, Ly6m, Ly75, Ly9, Ly96, Lyar, Lyg2, Lyl1, Lypd9, Lypla1, Lypla2, Lyrm1, Lyrm2, Lyrm4, Lyrm7, Lyrm9, Lyset, Lysmd1, Lysmd3, Lysmd4, Lyst, Lyz1,
Lyzl4, Lzic, Lztfl1, Lztr1, Lzts2, Lzts3, M1ap, M6pr, Macf1, Macir, Maco1, Macrod1, Macrod2, Macroh2a1, Mad1l1, Mad2l1, Mad2l1bp, Mad2l2, Madd, Maea, Maf, Maf1, Mafa, Mafb, Maff,
Mafg, Mafk, Mageb3, Maged2, Mageh1, Magi2, Magi3, Magoh, Magohb, Magt1, Maip1, Mak16, Malsu1, Malt1, Mamdc4, Maml1, Maml3, Mamstr, Man1a, Man1a2, Man1b1, Man1c1, Man2a1, Man2a2, Man2b1,
Man2b2, Man2c1, Manba, Manbal, Manea, Manf, Mansc1, Maoa, Map10, Map1a, Map1lc3a, Map1lc3b, Map1s, Map2k1, Map2k2, Map2k3, Map2k4, Map2k5, Map2k6, Map2k7, Map3k1, Map3k10, Map3k11, Map3k12, Map3k14,
Map3k15, Map3k2, Map3k20, Map3k3, Map3k4, Map3k5, Map3k6, Map3k7, Map3k8, Map3k9, Map4, Map4k1, Map4k2, Map4k3, Map4k4, Map4k5, Map7, Map7d1, Map9, Mapda, Mapk1, Mapk11, Mapk14, Mapk1ip1, Mapk1ip1l,
Mapk3, Mapk6, Mapk7, Mapk8, Mapk8ip3, Mapk9, Mapkap1, Mapkapk3, Mapkapk5, Mapkbp1, Mapre1, Mapre2, Mapre3, Marchf2, Marchf3, Marchf5, Marchf6, Marchf7, Marchf8, Marchf9, Marcks, Marcksl1, Marf1, Mark2, Mark3,
Mars1, Mars2, Marveld1, Mas1, Maskbp3, Mast1, Mast2, Mast3, Mast4, Mastl, Mat2a, Mat2b, Matcap1, Matk, Matr3, Mau2, Mavs, Max, Mbd2, Mbd3, Mbd4, Mbd5, Mbd6, Mbip, Mblac1,
Mblac2, Mbnl1, Mbnl2, Mbnl3, Mboat1, Mboat2, Mboat7, Mbp, Mbtd1, Mbtps1, Mbtps2, Mc1r, Mc5r, Mcat, Mcc, Mccc1, Mccc2, Mcee, Mcf2l, Mcfd2, Mcidas, Mcl1, Mcm10, Mcm2, Mcm3,
Mcm3ap, Mcm4, Mcm6, Mcm7, Mcm8, Mcmbp, Mcoln1, Mcoln3, Mcph1, Mcrip1, Mcrip2, Mcrs1, Mctp2, Mcts1, Mcub, Mcur1, Mdc1, Mdfi, Mdfic, Mdh1, Mdh1b, Mdh2, Mdk, Mdm2, Mdm4,
Mdn1, Me2, Mea1, Meaf6, Meak7, Mecp2, Mecr, Med1, Med10, Med11, Med12, Med12l, Med13, Med13l, Med14, Med15, Med16, Med17, Med18, Med19, Med20, Med21, Med22, Med24, Med25,
Med26, Med27, Med28, Med29, Med30, Med31, Med4, Med6, Med7, Med8, Med9, Mef2a, Mef2b, Mef2c, Mef2d, Megf8, Megf9, Mei1, Mei4, Meig1, Meis3, Melk, Memo1, Men1, Mepce,
Mertk, Mesd, Met, Metap1, Metap1d, Metap2, Mettl1, Mettl13, Mettl14, Mettl15, Mettl16, Mettl17, Mettl18, Mettl2, Mettl21a, Mettl22, Mettl23, Mettl25, Mettl25b, Mettl26, Mettl27, Mettl28, Mettl3, Mettl4, Mettl5,
Mettl6, Mettl8, Mettl9, Mex3a, Mex3b, Mex3c, Mfap1a, Mfap1b, Mfap3, Mfap3l, Mff, Mfge8, Mfhas1, Mfn1, Mfn2, Mfng, Mfsd1, Mfsd11, Mfsd12, Mfsd2a, Mfsd2b, Mfsd6, Mfsd6l, Mfsd8, Mga,
Mgarp, Mgat1, Mgat4a, Mgat4b, Mgat5, Mgll, Mgme1, Mgmt, Mgrn1, Mgst2, Mgst3, Mia2, Mia3, Mib1, Mib2, Mical1, Mical2, Mical3, Micall2, Micos10, Micos13, Micu1, Micu2, Mid1, Mid1ip1,
Mideas, Midn, Mief1, Mief2, Mien1, Mier1, Mier2, Mier3, Mif, Mif4gd, Miga1, Miga2, Miip, Milr1, Mims1, Mindy1, Mindy2, Mindy3, Mink1, Minpp1, Mios, Mipep, Mipol1, Mis12, Mis18a,
Mis18bp1, Misp3, Mitd1, Mitf, Mix23, Mki67, Mkks, Mkln1, Mknk1, Mknk2, Mkrn1, Mkrn2, Mks1, Mlec, Mlf2, Mlh1, Mlh3, Mlkl, Mllt1, Mllt10, Mllt11, Mllt3, Mllt6, Mlst8, Mlx,
Mlxip, Mlycd, Mmaa, Mmab, Mmachc, Mmadhc, Mmd, Mmgt1, Mmgt2, Mmp11, Mmp12, Mmp14, Mmp17, Mmp23, Mmp27, Mmp9, Mmrn1, Mms19, Mms22l, Mmut, Mnat1, Mnd1, Mndal, Mns1, Mnt,
Moap1, Mob1a, Mob1b, Mob2, Mob3a, Mob3b, Mob3c, Mob4, Mocs1, Mocs2, Mocs3, Mogat1, Mogs, Mok, Mon1a, Mon1b, Mon2, Morc2a, Morc3, Morf4l1, Morf4l2, Morn1, Morn2, Morn3, Morn4,
Morn5, Mosmo, Mospd1, Mospd2, Mospd3, Mov10, Mpc1, Mpc2, Mpdu1, Mpg, Mphosph10, Mphosph6, Mphosph8, Mphosph9, Mpi, Mplkip, Mpnd, Mpp1, Mpp4, Mppe1, Mprip, Mpst, Mpv17, Mpv17l2, Mpz,
Mpzl1, Mpzl2, Mpzl3, Mr1, Mre11a, Mreg, Mrfap1, Mrgbp, Mrgpre, Mri1, Mrm1, Mrm2, Mrm3, Mrnip, Mro, Mroh1, Mroh8, Mrpl1, Mrpl10, Mrpl11, Mrpl12, Mrpl13, Mrpl14, Mrpl15, Mrpl16,
Mrpl17, Mrpl18, Mrpl19, Mrpl2, Mrpl20, Mrpl21, Mrpl22, Mrpl23, Mrpl24, Mrpl27, Mrpl28, Mrpl3, Mrpl30, Mrpl32, Mrpl33, Mrpl34, Mrpl35, Mrpl36, Mrpl37, Mrpl38, Mrpl39, Mrpl4, Mrpl40, Mrpl41, Mrpl42
